GO term: cardiac myofibril assembly
Species: Xenopus laevis
Database: Gene Ontology annotations
Description: The process whose specific outcome is the progression of the cardiac myofibril over time, from its formation to the mature structure. A cardiac myofibril is a myofibril specific to cardiac muscle cells.
Identifier: GO:0055003
Synonyms: cardiac myofibril development; cardiac myofibril morphogenesis
Parent terms: is a myofibril assembly; part of cardiac muscle cell development
Child terms with annotated genes: ventricular cardiac myofibril assembly (1)
Aspect: biological process
Evidence codes: IMP mutant phenotype

Genes annotated directly (1):
- adprhl1.S (ADP-ribosylhydrolase like 1 S homeolog): acts upstream of or within, IMP PMID:27217161

Further genes annotated to more specific terms (1):
adprhl1.L
